ZNF584 (zinc finger protein 584)
Homo sapiens, ChEA3, ReMap ChIP-seq library

Content: genes near the strongest ChIP-seq peaks of the factor, merged over experiments

Putative targets (1446):
TRIB3, NRSN2-AS1, RBCK1, NRSN2, GDF15, RTN4, GTPBP2, MAD2L1BP, CDCP1, MIR3189, MAP1LC3B2, RNA5SP478, F2RL3, TYW2, RNU4-7P, DDIT4-AS1, RSPH9, DDIT4, LINC00656, SLC35F6, CENPA, DLGAP1-AS2, HS1BP3-IT1, RNA5SP117, LINC01816,
PGPEP1, ZMYND8, HKDC1, LRRC25, FTH1, ABLIM3, BEST1, KCNG1, DLGAP1-AS1, LINC01890, LINC01888, MIR223, MEG3, MIR6506, LINC00563, RNA5SP404, PLAAT4, WIPI1, LINC00173, RNU7-186P, STK40, RNU5B-3P, VSIR, MIR3128, PCBP1-AS1,
HCG20, ITGB3, LSM10, RN7SL835P, CX3CR1, CYFIP2, RN7SL513P, PYGB, CXCL5, GPR42, TH2LCRR, MIR218-2, KLHDC4, LINC01585, LINC00964, FFAR1, FFAR3, PPBP, MIR4692, MIR7152, LINC02079, FAM187B, RNU4-27P, IL4, RN7SL823P,
MIR5196, C10orf105, RN7SL218P, CAP1, SERPINE1, RN7SL88P, PUM1, LINC01863, LINC01754, CBFA2T3, LAPTM5, MIR4420, RNU6-1243P, CXCL2, RNA5SP236, AP1S1, PAPPA-AS1, LINC01714, MIR6855, IGF2BP2, CYP2R1, CPNE5, PRKCB, LINC01132, AQP9,
RNU1-7P, PF4, HSPA5, H3-3B, TBX6, PINX1, MSR1, UNK, MIR4738, PIM1, RAB7A, RNF139-DT, ZBTB14, RNU6-1219P, AMN1, PTPN7, STRIP1, ATF7IP2, RNF139, UTP11, RNY3P11, RN7SKP249, ZNF48, NAV2-AS3, RAB33A,
IL13, ADGRD1, CCDC174, MNDA, C10orf95, MACC1, RNU6-543P, DNAJC7, SCARNA9, C11orf24, SNORA59A, GAPVD1, RNU7-107P, CXCL3, SNORA80D, RN7SL36P, XXYLT1-AS2, ASPRV1, ARAP1, YPEL3, CFAP74, C10orf95-AS1, RAB11A, RN7SKP175, STARD10,
KCNMB2, FHL3, ST3GAL2, LINC01094, S100A2, ZC3H3, KCTD14, MIR4653, RNU6-761P, HDGF, DOLPP1, VTRNA2-1, GSDMD, MATN1, PCBP1, SLC68A1, EMID1, NHLH1, PLAAT2, MLPH, MKKS, CYB561, SLX4IP, LINC02363, MIR619,
LINC02577, CALCB, ADIPOQ-AS1, RN7SKP83, AIFM1, MIR3190, TMEM120B, NKAP, BOD1, CLCN6, MIR4309, LINC02323, SUPV3L1, LINC02367, MYL11, LINC01287, ZKSCAN3, LCP2, MATN1-AS1, RN7SL66P, SBNO1, MIR8072, RNA5SP245, SFT2D2, RN7SL353P,
TBC1D10B, MTHFR, IL1A, ITPKA, CYRIA, C9orf78, POLH-AS1, SWAP70, TUBB1, TMSB4X, RN7SL285P, KMT5A, SUSD1, ATP5F1E, TMEM183A, RN7SL568P, TRIM63, PPFIA4, LINC02868, ZSCAN31, PHF19, RNU6-756P, USP20, RN7SL444P, MIR3137,
PRCC, MIR7-3, AIMP2, CPQ, FEM1A, UBA6-DT, PMS2, ANKRD61, UBA6, MTHFD2L, ADGRG3, LSM4, CPLANE2, MIR7-3HG, MIR4511, TNPO3, RNU6-23P, GARIN4, MIR320B1, PTTG1IP, DNAJB12, LSR, CARINH, S100A4, TFIP11,
SNORA25, DEUP1, IFI16, LINC01768, LINC00858, CORO7, DNAJA3, MIR3202-1, S100A3, SNORA32, NKIRAS2, PSAP, XYLT2, SLC30A2, LINC01700, LINC01476, MIR4444-1, LRRN2, SNORD6, HNRNPA3, LGALS12, KCNH2, EDAR, SUMO3, MASP1,
BBC3, LRIT3, CXCL8, OR8G1, ZC3HAV1, SNORA1, CD22, LINC00898, OR8S1, ST8SIA6, SNORA8, LINC01993, NSMAF, AHSG, VGF, SDC3, RNF187, CTSZ, ENSA, SNORD5, LITAF, RNU6-993P, RNU6-436P, HPCAL1, RNU6-560P,
SNORA18, HAPSTR1, B4GALNT4, MIR1304, FZD5, DRC7, IGSF3, PI4KB, DYSF, MIR6504, ALKBH3-AS1, C11orf96, SMAD7, SNORA63C, BMP10, ITGA8, SEPTIN1, PPP4C, EFCAB13, BRD4, TMEM154, CBX5, HNRNPA1, RN7SL39P, ARL8A,
CCKBR, TKT, XPC, LSM3, ADCY7, RNU7-103P, SNORA40, VSIG4, BLOC1S4, RN7SL200P, TMEM161B-DT, PCNX2, RNU7-38P, CORO7-PAM16, LINC01354, MIR146B, RNF130, COXFA4, THRSP, TMEM161B, LINC01484, ZNF23, ARHGAP12, LINC01942, RNU4-13P,
USP3, C17orf113, LINC02028, TOR1A, ARL5A, IER3, LINC01344, RNU6-152P, SLC6A6, RNA5SP184, RNU6-299P, LINC00431, TBX15, SNHG20, SEC14L1, SCARNA16, MIR6516, TNFAIP3, RNA5SP75, RNU6-510P, GOLGA7B-DT, GOLGA7B, RHAG, CLDN24, MRPL24,
UBE2G2, LINC01424, CLIP1-AS1, GALK1, SF3A3, FZD4, GABRD, LINC01800, SSBP4, PGD, S100A5, MIR6124, HERC1, PRELID3B, FCSK, STAT5A, EPAS1, FAM89A, LINC02457, MIR1205, RNVU1-32, IER3-AS1, CNOT10, GDPD3, CLDN22,
FLOT1, ANGPTL2, AP2S1, LINC01485, TMEM187, USP36, CUEDC2, NFE2, PTPRB, RN7SL668P, COPZ1, RN7SL470P, NRBF2, INSIG1, HCFC1, RNU6-491P, SRRD, HPS4, SLAMF6, CALCOCO2, FHL2, LINC02136, FADS1, RN7SKP145, SLC66A3,
TMEM127, RNA5SP187, ILRUN, ACE, CIAO1, RN7SL390P, TBC1D7, SPTAN1, BKGD, TRAF1, LINC01011, NQO2, ZFAND3, ADIPOQ, COL18A1-AS2, COL18A1, SOX12, MRFAP1L1, RNU4-42P, ETS2, STEAP1B, TOR1B, CD2BP2, NAV1, LINC01366,
USF2, SGK1, CMIP, HCFC1-AS1, UBXN11, CD52, MIR548J, GSDME, ARID4A, NEUROD4, TMEM144, P2RX1, RAB30, FLYWCH1, NPRL2, ZCCHC8, LZTR1, TSNAXIP1, NFE2L2, DHRSX, PAFAH2, NOXO1, RAB29, TSLIG1, SMARCA4,
DYNC1I2, CAPG, GSPT1, CABIN1, TTC33, CRADD, NAPEPLD, GFER, TM9SF4, INTS9, SLK, CSTF3-DT, PTP4A3, ZSCAN22, DHX40, CALM3, UBE2E2, MEF2C-AS1, CLPB, BIRC5, BARHL1, TMEM140, PPP5D1P, CDK5RAP2, PLEKHF2,
TPGS1, HM13, CDC45, SETD4, AGPS, CHMP3, METTL3, LINC01531, NUDT13, WDR82, GLRA1, FBXO38, SNHG32, RANBP10, LINC00620, LARS1, CYB5R4, SH3GL1, BABAM1, CHMP4B, LEMD2, CNOT1, UBE3C, HMBOX1, ZNF341-AS1,
ENY2, GSK3A, H4C5, CCRL2, RALGDS, UCKL1, MIR4766, CCDC124, STAP2, SUMO2, NADK2, C1orf159, ST7-OT4, RAB30-DT, ADGRB3, TMEM181, RN7SKP235, SCG3, P4HB, SLC25A6, PGP, VEPH1, NUDCD1, HCLS1, UCP3,
CCDC88A, DAZAP1, HTR5A, SCYL3, GRHL1, BROX, DAPK2, PCSK6-AS1, RBBP4, MRPL1, ISG15, MIR648, VPS29, TRAJ11, ARMH4, SKIL, PSMA3-AS1, LINC02694, USP31, XPO6, MIR6864, VDAC2, SESN2, CASS4, ATXN7L3,
TRMO, ZDHHC5, DNAJB2, TCERG1, MYCL, LINC01629, UFD1, MAN2A2, SH2D6, KPNB1, TMEM11, MMGT1, GAB2, PANK4, KIF2A, SRSF6, MIR6784, SEC24C, CXXC1, CYB561D2, USP5, ANKS6, LINC02252, IFRD2, CLSTN1,
POLR1HASP, FCHSD2, LINC01134, FBXL19, IGF1R, CDCA3, AIDA, CHD4, LINC00434, ITGA2B, UBE2E2-DT, C1orf174, ST7, CLPX, HSPA9, LINC01732, ARIH1, ST7-AS1, DDX23, MPND, LCOR, RNU6-11P, CFAP107, FBXL19-AS1, NSD1,
MIR6865, NAGLU, HAMP, MAG, KLHL15, RAD9B, SLC67A1, HNMT, CPLX2, SNORD48, HES4, TRAJ10, HPCA, RN7SL717P, CSTF3, EOGT, SNORD3J, PTBP1, TRAJ12, IKBKG, NPAS4, EHBP1L1, RAB37, GLYCTK, NDUFV3,
BTBD19, MICALL1, DYNLT4, BMAL1, AP2A2, LINC02288, RNA5SP60, WDR4, RNU6-242P, EPS8L3, ZFYVE1, RNU6-1176P, CDK5, ZAP70, MOB1B, CCT6B, TLR1, TLR6, NDUFAB1, LZTS1-AS1, POLM, ADCYAP1, PAUPAR, LINC02320, G0S2,
PPP1R15A, PPP4R4, ERAP1, INSM2, TMEM164, RHBDD2, C20orf202, RNA5SP403, MAST1, LINC00885, FAM24A, LINC00996, TUBA4A, ACP6, MFSD2B, FKBPL, MIR4655, ANKRD45, TMEM202-AS1, HTR5A-AS1, COPA, SAT1, RNA5SP130, XIST, SLC10A4,
C12orf43, RN7SL341P, KRTAP10-6, SPAG7, SLC6A13, KRTAP10-4, ZNF697, LINC01564, UBE2F, TRAJ13, AHCYL1, LIG3, SLC45A3, NCSTN, APOC4, APOC4-APOC2, CANT1, BRWD1-AS1, RELN, VCL, TRIM67, UBE2F-SCLY, ANKRD33, EXTL1, ZBED1,
BANP, MROH6, RN7SL402P, LINC00239, SPMIP3, MIR4492, MIR6746, CPXM2, LHX3, EPN2-AS1, PRKAB1, CDHR2, IRAK1, EPB41, SLC22A15, APOC2, CHAF1A, MIR718, CCDC126, LIN28A, SNORD15B, KCNH7, RNU6-114P, CYP4A22-AS1, RCC2,
GJE1, AXDND1, LINC00853, FAM194C, S100A6, H4C9, PCBP3, ANXA1, PTPRF, RN7SL862P, RAB3GAP2, MIR3165, POLR1H, RNU6-777P, ZNF347, SLC4A2, DAXX, MFAP4, PPP1R14D, TRAJ14, LIF-AS1, ZNF367, ATP13A4, CCDC91, UAP1L1,
OPA1, RNF44, INHBE, SNORD52, SCAMP5, PAX6, NOS3, PHKB, ATP6V1H, DTD1, GFRA4, ZBTB22, EHD1, RAD21, FOSL1, ARAF, OPLAH, ALDH1L1, MIR3610, RNU6-148P, RTBDN, SELENOT, RPP25, SLFN14, TRAJ9,
EMILIN1, BLOC1S6, CD300A, IL22RA2, MIF-AS1, MRPL48, XAF1, FAM89B, BCL10, ALDH3B1, NCKAP1, GPX1, HLA-DMA, KLHDC7B, DAG1, DNAJB5, PDIK1L, NRAP, BRICD5, RN7SL237P, BHLHE40-AS1, LINC02217, SYNJ2-IT1, CDT1, LINC01932,
NFIB, ANP32B, RNU2-15P, LINC01413, UCKL1-AS1, RN7SKP50, ERMN, SERP1, RAD21-AS1, MIR3714, DNAJB5-DT, NEAT1, MIR612, IFITM3, LINC01975, IRF2BP2, KCNK5, RN7SL443P, BDH1, FDXR, THRB, PLD1, DAP, ABCB10, LINC01007,
BRD2, COPG1, H2AC11, MIR3159, MIR579, KDM5B, ATF6B, C8orf88, TMEM120A, SAFB2, BRWD1-AS2, MCL1, MIR29B2, IL23A, INTS15, ARHGAP23, H2BC11, MIR6846, BSPRY, SSH1, MIR4732, CDK19, PAN2, CDC42, ZNF331,
ADAMTSL4, LINC01497, LINC02474, CSNK2A1, TRPV2, GRIN2D, MIR144, MIR4427, LINC00106, LINC02554, RNU6-321P, FBXO31, LY86, HES5, CSMD2-AS1, LEP, MMP20, OVOL3, MIR451A, LINC00489, FCMR, NT5C2, RNA5SP124, BRWD1, MIR607,
MAPK13, CMBL, MIR29C, TRAJ16, CCM2, MAP1LC3B, ZMYND10, LBR, PYCR2, TMEM114, MIR199A1, SEL1L, NKX1-1, SHANK2-AS2, ATF5, TTLL11, AVPR2, NFATC3, SAPCD2, COMETT, THY1, PPP6R1, MIR6803, MIR6802, MIR6804,
TMEM86B, THRB-AS1, ACTR2, AHCY, FAM240A, SLC25A21-AS1, ZNF470, DLGAP3, SAFB, POPDC2, BCL7B, POLR3C, RNF115, MIR6165, RNU1-133P, RINL, PLP2, GUCA1B, SLC6A9, NUDT4, TFAP2A-AS1, MAGIX, BHLHE40, RNU6-805P, RNY4P16,
SLC67A1-AS, DBN1, ITGA3, TNKS, TMEM273, ZNRD2, ZNRD2-DT, MIR4721, CCND3, TRAJ7, RNU6-607P, PAG1, H2BC7, CCDC57, PCAT6, FAM20B, PRR18, MIR4645, PIK3CG, PIERCE1, CDK16, LUZP6, XPO5, PLEKHA4, CXCL9,
SHE, CR1L, POLH, ARID3B, RNU4-62P, HSDL1, AVL9, TDRD10, TAF8, H2AC7, IL4I1, CREG1, DNAAF1, TBCCD1, CFAP54, GLI1, SLC25A17, OR6N2, KRT72, AKR1B1, KHK, MIER1, DNAI4, LINC01619, MIB2,
GBP7, KRT73-AS1, ACAP2, GOLT1A, KISS1, NUP62, RNA5SP78, LSM5, NUAK2, ZNF771, DCTN4, PPP1R11, SYNGR3, RHOA-IT1, NXF3, DRC1, SLC25A21, WDR31, TSPAN33, G6PD, SH3PXD2A, MIR6508, RN7SL851P, RGS20, GALNT12,
SERPINF2, ITFG1, MIR378H, MIR192, RN7SL16P, KRT2, KRT73, SULT2A1, REN, LINC02041, ZNF770, HAGH, GAMT, LIPC, LINC02022, GMPR, RBM43, MIR194-2, UBE2H, TBPL1, ASF1B, TRAJ17, CADM3, LINC00243, USP8,
RNU6-341P, RNF213, RNU7-94P, FAHD1, RNA5SP497, SCOC, PI16, SNORD15A, COLGALT2, C12orf76, COQ5, MBD1, LINC01258, RNU6-1234P, ADARB1, MIR4744, TACR2, TOR3A, BFSP1, TAPBP, DHCR24, MIR4487, MILR1, RNU6-396P, RIPPLY2,
LINC00870, TRAJ6, RNU7-85P, LIPE, MIR4257, BGN, MEAK7, MIR135A1, SEPHS1, DAO, PTPRH, RN7SL172P, MIR6741, PTEN, KRTAP10-7, UNC93B1, DLX1, ALDOA, TMEM17, CCPG1, PEDS1-UBE2V1, RNU6-282P, PIERCE2, UNC13A, CLK1,
FAM187A, B9D1, ASIC1, RASA3-IT1, ZNF30-AS1, PEDS1, TMEM45A, EFTUD2, PLEK2, MRPS2, SH3BGR, ZNF30, HSPA1B, KLLN, LCA5L, TEAD3, DSTN, TENT5C, NAA80, HAUS7, HYAL3, RPS3, ZNF564, TP53INP1, DCP2,
IGLV4-69, CREBBP, MIR4745, NRON, RN7SL638P, RNF10, SLC37A2, TRAJ18, MAPK7, GTF2H1, INTU, TBCB, ODF1, KDELR1, H3C4, ZFAT, RN7SL684P, SNHG30, DNAAF19, TUFM, LINC02317, HPS5, IFT56, CABCOCO1, ZBTB8A,
EMILIN2, RN7SL798P, RNU6-1310P, LINC00642, MIR3922, NDEL1, PLK3, MIR6129, IL34, KCP, SH2B1, UBAP1, RNA5SP493, RBP2, TRAJ19, TRAJ5, DCP1A, ZNF117, MORC3, MIR185, FAM131B, ERV3-1, NFE2L1, MIR6806, FOXP4,
F11R, RN7SL524P, METAP1, SERPINB6, ZNF852, MIF, WIPF3, RNU6-1006P, MIR194-2HG, ZNF177, RNU4-25P, LEPROT, RTN3, HEMGN, MAP2K5, INE1, MIR6838, PRKAR2B, PPP1R35, LEPR, RN7SKP211, KCNN4, MIR6782, SH3BGRL3, RNA5SP424,
FPR3, MIR548AT, MIR5010, DUS3L, POLR2I, PI4KA, TMEM44-AS1, SCGB1A1, SNHG15, C1orf116, ACBD4, RNU6-30P, FAH, MKNK2, TMEM235, BNIP3L, BTG1, MYL4, POLD4, MAP3K8, TRAJ20, RN7SL356P, ZAR1, MAP3K5, RNY3P15,
MIR6810, TMEM115, TAS2R60, CBX8, TANGO2, RASSF1, TUSC2, HYAL2, HYAL1, RASSF1-AS1, ZMYND10-AS1, FOSL2, E4F1, USP48, KLHL38, CKAP2L, KLF2, MBOAT1, SNAP29, FLNB-AS1, REXO2, ACTB, RNU6-413P, ITGB5-AS1, ORAI2,
MIR4751, STN1, ART3, ARVCF, ADGRF3, ADAMTSL4-AS1, TTLL6, MIR6780A, RN7SL124P, HS6ST1, ZDHHC4, RN7SL165P, PCED1B-AS1, HNRNPF, PLCD3, TENT5B, DUSP4, C2orf69, MINDY1, COX4I2, TRAJ21, PRUNE1, KCNAB1-AS1, ASMTL-AS1, ATP6AP2,
MIR8089, CEMIP, RNA5SP233, CXCL17, RN7SL704P, RNA5SP239, RHOH, CBR1, LAMB1, TRAJ4, SLC66A1LP, ZC3H18, MIR3684, OR2B6, RNU6-1114P, MIR561, LINC02251, MRPS16, OST4, RAB3IL1, PHF13, PDZK1IP1, MAPKAPK3, FAM114A1, SNORA9,
PLSCR1, MIR4687, FOXP4-AS1, RNU6-1138P, PRSS54, MIR635, RN7SL371P, LINC00466, LTK, ETV1, GINS3, PFKFB2, HSPBP1, EGOT, ANAPC13, FNDC10, RUFY3, CWC22, CISH, LDHA, PTP4A2, SLC2A5, CTSB, MIR574, LINC02570,
EDEM1, HCG9, LINC02412, MIR4662B, PAICS, ARHGEF37, DYNC1LI2, ZNF687, HNRNPH1, SUMO1, FAM222B, PPAT, RAB43, FGF18, LRTOMT, RNU6-403P, CIMIP5, NEURL1-AS1, CDC42-IT1, H2BC12, ATP6V1G2, RNU6-312P, PRSS16, TRAJ3, LRPPRC,
MATK, NUDT21, CFLAR, LALBA, ENDOD1, ERAL1, ZMYM3, ARHGDIA, CSNK1A1, GFAP, KLHL21, CLPTM1, LINC02324, SLC16A3, NUMA1, RN7SKP85, H2AC12, TRAJ22, DLG1, NPHS1, MLST8, ZYX, CHID1, MIR1260B, KCNJ6,
PISRT1, RNU6-661P, PACRG-AS3, FAM174B, LINC02155, H4C8, MMD, AMMECR1-IT1, CEP63, RRP12, ERFE, ACTG1, KRT81, PGAM1, ADAMTS14, RNU6-784P, MIR4775, PRKCD, MPZL3, VMP1, GLYCTK-AS1, RNA5SP91, IL12B, CCR6, MIR3143,
C1QTNF1, OGFOD1, PCSK1N, LINC01169, SP6, ASIC3, TRAJ2, STIM1, VPS13D, REELD1, MIR6743, RAB14, APOBEC3H, ZBTB38, SECTM1, LINC02912, SDAD1, SMPD5, PTRH2, DNAJB11, TES, YIPF4, BRSK1, ALG14, PADI6,
NSD2, SLC9A6, TMEM217, TBC1D22B, DLG1-AS1, MAN1B1-DT, CNOT10-AS1, APRT, RTP3, MAN1B1, OR10D3, L1CAM, PRF1, RN7SKP224, NFKBIL1, SCN10A, HSD11B1, CASP7, UTP25, MGAT4B, APLP1
